# RUNX3 (RUNX family transcription factor 3) (part 3 of 3)

Organism: Homo sapiens
Source: TFLink, small- and large-scale evidence

Targets, continued:
LIPT1 SRSF9 ZNF845 TMC8 MTG1 FTCD WNT2B LNPEP DCAF5 TTC5 GRIN3B STX12 RPL36A FKBP1A HS2ST1 TNFRSF10C NTNG2 SCAND1 PSMA3 THTPA WHAMM GTPBP3 TP53I11 CCDC88B HIBADH
TBC1D22B ADD1 MCTP2 ARHGAP12 ARSL UBXN8 FAM228B PATZ1 DHRS3 AGBL3 NDUFV2 SLFN11 CANX PGGT1B TOB1 ZDHHC9 CNN2 CHIC2 NIBAN1 RPL39L FNBP1 MPV17L2 KIZ PEX6 VCF1
ALDH16A1 COG4 NDUFC2 ABHD17A ENSA IKZF5 LMNB1 IRF9 ZNF70 GATAD2A EAF1 RIOX2 SCYGR10 HTR5A HSF2 PIP5KL1 EHMT1 B3GALT4 LETM2 CENPE TPH2 GRK6 EIF5A RALGDS CEP152
ITK NONO GLRA3 GAK RNPEPL1 SREK1IP1 SEMA4C PARP2 NEDD9 DARS1 OAS2 PSMD5 HGFAC KIAA0319 KIAA0513 ZNF397 UBTD2 CCDC157 RNF185 SHKBP1 HMGXB4 SDS FAM20B ARMC6 SMG6
CDK5RAP1 SART1 TUBB4B ARHGAP18 MRGBP RBM39 ISCA1 NUBP2 ANKRD13C TRMT112 ST3GAL6 LHFPL1 ASF1A CDADC1 UGGT2 XRCC5 ZNF516 HLA-DMA MOSPD3 COX15 CHRNA1 SENP5 PDP2 TIMM9 GYG1
SH3BGR STAT1 KCNJ10 NDUFB7 AP2B1 CCL3 CTHRC1 ABCA2 DYNC2I2 CCL27 FBN1 PNO1 SUMO2 SLC25A39 AAMP RFT1 BAALC ATP11B ENC1 ZC3H13 SERPINB10 ECE2 TM2D2 TRIM35 SNRNP35
MYL12A PCSK1 ZFAND5 CENPL BOLA3 PPCDC ZNF350 RNF168 EPHA2 TXNL4A FHIP1A CPOX SLC60A2 ANAPC13 FJX1 UBE2E1 ZNF652 ME2 PAK6 UBXN11 GCLM ZNF396 RGS1 G6PD ARHGAP10
SRA1 ATP6V1G1 FCER2 ALDH18A1 CENATAC PURB MAPK11 SDF4 PSMG4 IKBKG JOSD2 SLC75A1 SLC7A5 TBC1D8B CCR8 ANKRD62 P2RY10 ULK1 CHI3L2 HARS2 TSPYL1 POLR1F PTPN2 TM2D1 HTR6
KYAT1 PRCC PANK1 DRC9 NEDD4L BPTF SMO ZP3 ZNF596 ZNF846 SACK1G MAPKAPK2 BNIP5 DGKI ATAT1 CD1D TXNDC17 IFNA14 PRND ZRANB3 TRPC1 DDX27 CLEC4C BNIP1 TPRG1L
HIGD2A IFIH1 CTU2 AARS2 PLCD3 EXO1 JDP2 TXNDC11 MFN2 GLRX5 IPO4 TMEM63A CNEP1R1 FAM124A PTPN5 FNDC8 TAF3 ZNF132 COMMD8 LAMC1 PEX39 RAMAC METTL5 CSMD3 PSMD11
HINT2 FOXS1 SPATC1 YTHDC2 BTN3A2 CEP76 DENND2D TRAV8-6 RUSF1 SORCS3 CCT6A ZNF587B UQCRQ ZFAND6 ZNF195 BICRA H1-4 C8orf33 PAF1 CERS6 ZNF572 EGR2 SSBP3 KMT2B WDR59
ARMC8 EIF2D NAPEPLD N4BP1 KNL1 MLKL LYPLA1 PTCD2 MED7 C4orf33 TFF2 TRAJ31 ZNF497 GMPR NUGGC FBXO30 PDE4A AKR1B1 LOC441493 CFAP61 BDH2 KRIT1 MRPL18 FANCI PHLDB3
ESS2 TOPORS ICE1 PSMD9 ZDHHC13 CPAMD8 ETNK1 COL19A1 VOPP1 RFC3 KIF20B NDE1 HAPLN3 ARL8B KALRN PPP6C CCDC117 SLC13A2 SUPT16H CLIC3 SIGLECL1 ZNF567 TXNDC12 ZNF830 LIPH
GFRA4 RPA3 ZNF561 TYW1 CD28 MS4A14 RWDD1 CEP85L YIPF7 PPAN CCL20 DNASE2 CSPP1 FARP1 L2HGDH TSTD2 IQGAP3 MPHOSPH6 LRRC8A CD9 TRMT11 TRAF3 AFMID AHCYL1 DDX55
NUBPL SMARCC1 FKBPL ZFP1 RNF43 NSG2 HARS1 GPR157 PRPF4 SLC22A15 COX11 CISD3 SLC32A1 ASB4 CTSC IL40 NUP153 FLT1 MKRN1 SLC25A3 TPRKB KLC4 OPRL1 SORL1 IGHJ6
COMTD1 NAB2 CCDC125 HEY2 FUCA2 CDC37 RAB33B CAND1 TRIM2 ESD EIF2AK1 TXN TOP6BL MDH1B ZNF778 ZNF25 COPS4 GLUL CORO1A LRRC31 TOR1AIP1 BPNT1 AMPD3 LRRC36 TLCD4
KHSRP ARFIP2 CNBD2 CCL24 APOE MAK16 PDE4D CPT1B AOX1 GALNT6 CYBA ACTRT3 HIKESHI PAIP2B MIS18BP1 NEK2 RPL4 ARAP2 POLR3B CCL3L1 PLCL2 SRRM3 FOSB DPY19L3 TOX
GORAB QRSL1 PLEKHA3 COMMD1 PRDX1 IL4I1 EID1 GOT2 PNRC1 DYNC1H1 ACTR6 MIER2 CD36 USP40 CCNG1 ZNF668 BIN2 LAMA2 HSPA13 POMT2 MOK TARBP2 ALKBH1 SEC22A SULT1C4
ETAA1 HNRNPU C3 CREBL2 NREP NTN4 RAF1 GOLM2 RGPD8 MDM2 RPL10 RNF225 RETREG2 FAM217B TMEM214 BST2 ITGAL TBC1D1 CFAP58 GPRC5B RAB37 RTP5 BMS1 TAOK3 DBP
IGLJ4 MAMDC4 SLC25A45 AP5B1 ADCY3 MIS12 PSMD8 PNMA1 PET117 CHMP2B SIRT2 MMD PIEZO2 DEDD DGLUCY WFS1 KCTD21 ITGA7 PAQR3 ZBTB9 H2AX KIAA1191 RRP15 DDX18 NFKBID
MED4 FBXO15 NUDCD1 ZKSCAN3 ZBTB26 PCSK6 WDR44 CAVIN3 NR6A1 TNPO3 DNAAF19 OR13G1 DERL1 VCPIP1 DOCK10 PROM1 H2AC12 TMEM69 PPIH XRN1 FASTKD5 SARS2 ARMCX4 TCF3 PTAR1
VPREB3 MYLK3 WDFY4 HNRNPR ATP9B NAA60 LCOR LIPA SSR2 SUGT1 TNNI3K RNASE13 PIP5K1A ASB3 KCNK12 PRDM10 SRP54 TIMM29 ZMYND12 SPAG6 C20orf144 ANKRD46 SLC2A11 COX20 ARGLU1
TIMM10 SYTL1 SPAG8 LSM14A GPX5 ABHD18 ZSCAN12 PXYLP1 SYNJ2BP ANXA6 SIRT1 FHIP1B H2BC26 SMIM36 CSTF3 ARL14EP ESF1 EBF1 ZNF449 TRIM52 JAG1 NNT TNC CASP8 PIMREG
H2AJ CCDC158 IRF6 CDC26 HERPUD2 THAP6 INTS6 ALDH9A1 CNR1 FCRLB ENHO ZKSCAN5 IL2RG SCN4B ZFP37 IFNGR1 LAMTOR1 SAFB2 PDLIM2 CEACAM21 TCEA2 MAK LRRC37B NOTCH1 SMIM15
SBSPON B4GALT7 IRAK1 VTI1A ARSK RPAIN CORO7 SLC35B2 MARVELD2 CREB3L1 C2orf69 SESN1 RBM28 NOL3 ZMYM4 ZNF790 TOMM7 LPCAT1 CTNNBIP1 GSTM1 AGFG1 LONP2 PTGES2 INTS13 TACO1
RIF1 IKZF4 ZCCHC24 WRNIP1 TACR1 CRBN TUBE1 CRADD ZNF865 ATG5 TBL1X SRSF5 RPS7 AHSA2P NT5C CHSY1 ZNF136 RPS25 SLC18B1 PPHLN1 LARP6 CBX1 RANBP2 MANSC1 TIMM13
ZFP82 MRPL24 MRPL4 PDZD7 CALM2 TBC1D12 TRAJ52 HPS3 PXN TNNT1 S100A10 MICB AUP1 PCCA MED11 RPS27 DHX16 NAE1 CWC15 PUSL1 ZGRF1 TRAJ6 SHC3 DNAJC8 DAB2IP
ERI2 SGPP1 PTPN12 TMF1 HERC3 LEFTY2 KDM4B GCSAM ZDHHC14 KANSL2 HMGN4 LEMD3 ZFHX2 SERINC5 PLAU UXS1 MTG2 MTRF1 FAH POLA2 ECT2 MARCKSL1 TOM1L2 RSRP1 ATOX1
THOP1 CLECL1 ADCK5 RPL5 SHE RAB11A NOS1AP MPZL1 RBBP9 LUZP1 XKR9 GVQW3 SCD NFKBIE MYL12B SLC9A8 ZNF490 S100A1 RPS19 TCP11L1 SLIRP-OT1 FNDC3A TNFAIP2 MAN1A1 EEIG2
PRMT1 UBA6 UBE2H FCHO2 CD72 MTF2 MED22 TBX21 PRDM8 ERAL1 DRC12 FBXO4 BTLA SMAD1 SLC25A12 HAMP SMCR8 POFUT2 LAP3 USHBP1 NME3 GABPB1 MKNK1 TRAF2 DAAM1
PDAP1 TOMM22 ZC3H11A SAG ZNF141 ZNF263 TSPAN3 XPO1 MCOLN1 TCTN3 ZSWIM3 EMP1 CCL1 VPS51 RANBP6 CELF1 YES1 TMEM218 LRRC49 BIRC5 PLEKHG6 SCAMP3 KIF3B SPP1 DOCK4
R3HDM2 MAP3K7 VEZT SAMD14 CHCHD10 L3MBTL2 PELO TTC27 TRAPPC3 SNX3 PIGK PEF1 USP3 SLC35B4 SPAG17 SCLY EHBP1L1 RAD50 PRDX6 TRMT61B STT3B WRAP53 HELZ AP2A2 MAPK1
STAU1 GRM8 CA11 PYGB FAM120A HORMAD2 FOLR3 UBL4A LARS2 IL7R FLT3LG FH TRAPPC13 FZD8 PRKD2 IMPDH1 TULP3 THBS1 SYCP2L WDR18 RBM41 ZNF354B POM121L2 SETD5 PWP1
ZC3H12C RPL36A-HNRNPH2 ACKR3 COX5B ERO1B NR3C1 EIF4E1B MARF1 DEPDC5 SEMA4A CASTOR3P TTC39C DAPP1 UQCRH FXYD2 ZMAT1 WDR5B ZSCAN20 SMCO4 USP37 GTF2F2 GPR155 NSUN6 DEAF1 PIGL
MAP4K1 NEK4 P4HA1 VSNL1 RASGRP3 PEAK3 SNAPC1 TTYH2 HTR2B DNTTIP2 SYMPK REPIN1 ZNF791 MTHFD1L TSPAN32 C16orf54 ATL3 MATR3 RAC2 TAFA2 NAA35 THEM4 G3BP1 FKBP10 SP100
DACH1 RCSD1 IGF2BP3 SNX10 IL10RB LCMT2 VPS37D CREBBP HIRA PRH1 PGM2 HMGCR STK33 BBC3 LILRB4 SNRPF PRPH BATF SCRG1 IRF5 ZBTB20 CLN5 THSD4 RBM27 ENGASE
SPRED2 PON1 EXOC3 RRP7A SOCS4 EIF4E2 TKTL2 COA1 MBTD1 RPL15 TNS3 ZNF511-PRAP1 YME1L1 QTMAN SUSD1 NTAQ1 CARINH PLEKHH3 ADA CPPED1 TMEM60 LRRC46 NR1H2 C5orf22 CNOT10
CDCA7 SLC9C2 ANKRD26 NSRP1 SIDT1 CCT2 RNF38 PTGIR MAD1L1 ATRN ELOF1 TBC1D32 SEC23A TRAJ61 RMND1 PKHD1L1 NAA10 GABRA6 POLG RBM18 LRRC56 HDHD2 KCTD5 NELFB DERL2
CRYZ CEP350 B4GALNT1 MEF2A PGS1 CHAT EMC2 IGHD3-10 NRIP1 PPOX HNRNPH2 EAF2 ADAMTS13 CCDC88C NRAS PLCB2 ZNF23 SMC6 BMF LRRC1 SF3A1 POLR2M CCDC71 GORASP1 CHAC1
SPPL2B CHD8 RHOT1 ZRSR2 NPPB NUP93 AVPR2 PRR3 PALD1 KRTAP12-3 ABCA12 HPS4 PHF2 TOR4A OXSR1 RNF32 TIMM17B ZNF8 ARID3C BBS1 TWF1 YIPF6 CDCA8 ANKRD17 OPA1
EXOC6 FGF2 SPOCK3 PJVK PLK2 GARS1 RFXANK SDF2L1 RPP30 INCENP PSMD12 TAF10 ANP32A GALT PLEKHF2 TBXAS1 AK3 FBXL9P RASGRF1 CLEC10A RRM2B RPP14 MFSD2B SNX15 GPR65
ESYT1 STAG3 FASTKD2 TMEM50A KPNB1 FBXO22 SPACA3 CDC14A KIF13A ATAD2B CDK16 DMWD RTRAF VGLL4 PALM2AKAP2 HCFC1R1 WDTC1 PMS2 LRSAM1 RMDN1 BORA PRF1 CKS2 TRAJ50 HLA-DRA
LIMK1 IGFL4 CCDC102B BET1 WDR54 FAM53C CALY BAG2 WNT10A RAB3IL1 COMMD5 LMO4 RBM12 ZFP30 DPP9 WDR93 BSDC1 FAM151B PCGF2 LMNA NSUN4 MANBA C19orf12 ATP5MC2 EMP3
PHLPP1 SMG9 SMC5 BICRAL LARP4B HOXC6 EXOC6B CABLES1 TFEC ZSWIM8 HJURP CEBPG PFN4 KAT6B HLA-DRB5 RUNX1 USB1 FN1 ETV3 FSCN1 TBCC PTBP1 SAP18 RBM15B NBEAL2
ZNF473 CALHM6 ZNHIT6 MARCKS SH3BP2 CTNNBL1 ZBTB5 GPATCH2L TAMM41 EPM2A ATP5ME FCHSD2 CDCA2 GLDC PML RPSA MRI1 ITPKB RBBP7 DLL4 FUT7 SCFD2 VGLL2 XPC DDX31
NPRL3 LRIG3 KMT2D CYP26A1 SLC25A28 ZNF160 H2BC5 ARHGEF1 AASDH TMEM127 LSM7 NOSIP UBAC2 BACH2 EIF1AD PNPLA4 KLK4 PRR7 ADAP2 CIAO3 FANCM CLSPN CDC14B NIN MRPS24
CEP41 SH2B1 MCM5 AP3M2 USH1G CORO6 PER1 SNAP25 ITGB5 ELP3 IRAG2 TMEM138 SMG5 PMM1 KRT7 ADAM22 USP12 ARL6IP5 PAXIP1 TM9SF3 AIP UAP1 PPP1R10 PSMA5 CD52
GRK4 ACSS2 PDK2 RPL37A AHRR VRK3 TLR1 ARSB RPL28 FBXW2 CTSA CCDC138 AP1G1 CLDN1 GPBP1 STARD13 ZDHHC5 ACSM1 COX14 MILR1 PIK3R4 IL22RA2 MARCHF6 TCN2 ITGA1
AKAP8L PLEKHG4 UPF3A INTS2 GADD45B GXYLT2 FRAS1 LENG8 HCN2 GMEB1 ALDH3A2 SIPA1 KLHL24 DOCK8 PAM CXCR5 CCDC57 EREG CRLF2 UQCC5 VPS54 AKAP7 RPL10A ISOC1 USPL1
NSA2 TRUB2 JUNB FRA10AC1 RING1 DESI1 RPUSD2 DHRS12 ANK2 PCSK4 ERVK3-1 BOLA1 ENKD1 CRHR1 KIF18B RDH14 NOC3L FAM117A GABARAPL1 ARAP1 C2CD5 WHR1 RNFT2 DNAJC7 BRF1
TMEM161B MIGA2 CIDEB TBCEL DORIP1 DCPH1 GH1 MAP3K9 EEF2K ZNF76 NACC1 NDUFAF1 ZKSCAN8 CEP63 TSNARE1 RNASEK ATF4 DMAC2L WDR81 IDO1 CANT1 TMEM91 SEC23B GNB2 DHTKD1
RIMS2 MTHFS OR10T2 IPCEF1 FAM111A RFWD3 EEF2 RSPRY1 BANK1 GADD45GIP1 EML6 APOLD1 FIS1 RIN3 LAMTOR2 ZSCAN16 GSTM2 DPH7 PAQR7 LRRC23 SRSF3 STYXL1 DDI2 PEBP1 FAM227B
GFER CEP89 GADD45G FBXL12 RPS6KB2 SLC39A3 NPW NELFA TRAJ24 ZNF7 INTS6L RWDD2B FGFBP2 RREB1 TP53 FKBP1B DEPTOR DIAPH1 ITGB7 ZNF622 TAF15 FGR PNPT1 UNC119 ATM
GOSR2 PAQR8 KARS1 STAP2 TMEM147 GNB1 ATP1B2 HACD3 SEC24A CYTH2 DGKE TMEM79 MTHFR MRPS34 PUDP ECH1 NOTCH4 MTPN METTL13 SMIM14 SLC1A5 EGLN3 ZMPSTE24 SNX25 OGFOD1
MYO5B SIRPG TBC1D2B GINS1 MUTYH HEATR5A CNR2 ZDHHC7 CEP44 ELAPOR1 EFCAB11 CYLD CHERP COPZ1 RDH5 EXOC7 HSPA4 TESPA1 H2BC12 SOX12 TBCE VRK1 IMPDH2 PSMC2 OSTC
SMG1 ZNF566 C1orf53 WDR48 GEMIN6 NAGLU ZNF177 INPP5A MTCH1 BLOC1S5-TXNDC5 TRAM1 GPX2 TMEM106A CCDC171 NCR3 ADGRG1 CDC42 OSER1 USP35 BBIP1 PTPN9 BARD1 ELOVL5 TNFRSF19 C10orf55
MAN1B1 KIF26B GTSF1 BCAR3 TTC13 SLC35A2 GINM1 SWT1 CRTC2 FGGY NUP133 NKIRAS1 RPEL1 INTU PIGT PFKL CNGA4 INTS12 POLR2G ADAMTS6 TAP1 ZNF121 RTKN2 MEAF6 NUDT19
SLC35F2 SC5D NEK8 NCAPG TYW1B SMIM12 ZNF579 BRD8 PIP5K1B LYSMD3 ALDH1B1 HEXA WDR76 MXI1 TOMM20 RSBN1L ANKRD13A ASF1B APOC2 ZNF236 SDCCAG8 RNF220 TIMM10B OXR1 ZHX1-C8orf76
MMP11 NT5C2 MOB1B VPS41 PSMD4 MYPOP UBE3A CCDC22 TMOD1 SH3RF2 RABEP2 UNG PLBD2 DNM2 FAM135A P2RY14 LIM2 NPY TIMM21 TC2N PHRF1 TSPAN1 SLC1A1 UTP6 RRP12
NUDT1 KCND2 SCML2 RIOK2 CD244 SLC23A2 KAT6A SEL1L DHX33 POLR2A PLPBP CC2D2B TEPSIN TRAJ10 SNX12 ZNF780B IGHV3-48 KLHL6 MST1R TRAJ42 AGPAT2 PRSS27 UBR5 NDUFV3 SELENOO
PSMA4 AMDHD2 B4GALT1 SETD1B EIF2S2 TACC1 PPP1R3E GCC1 ATXN7L2 DALRD3 AHSA1 TNRC6B LONP1 NAA20 SLC6A4 CFAP206 MRPL30 NAALADL1 PRADC1 TMEM8B MRPL2 SIPA1L1 DDX50 NMD3 GGCT
MROH1 KATNIP PCDH7 TESK2 CDK1 YKT6 CAPN8 PPIL2 NCOA7 CCT5 ZNF689 TRBV14 CLEC2D ATAD3B CYS1 ZNF786 GLYR1 PIGX LLGL2 TMEM216 SEC22C MED14 CETN3 KLRG1 NMRAL1
CNOT2 EIF5A2 COL4A4 TUBG1 ARRDC3 ZNF763 BTNL8 HERC6 VPS45 WDR91 MIP PANX1 VPS35L DUSP19 ZC3H7B RUFY2 E2F4 RBM17 NMT1 MORN5 KCTD10 BAG3 ZNF354A DNAJC3 CHD4
GCH1 RHOC LRRC37A TAFAZZIN BATF3 PRDM4 ZNF326 KCTD20 RCOR3 DCD ADNP FLCN ZNF850 CA2 CDC25A NR2C1 CCNI SMAD4 TRIQK MYEOV C5orf15 RBMX ZSCAN30 SSR1 GTF2H4
NUDCD2 LRP5 SCOC RPAP2 PJA1 STRIP1 GDF15 SPRYD3 UNC79 PSAP AFF1 ATP5MG STXBP1 OAZ3 WDR41 NKG7 ZCCHC10 GARRE1 GK C12orf43 LCORL NME7 OTOP2 NME1 RGS18
ALG1L2 TRAK2 DHX40 GREM2 RPL41 GSN NEK1 PSMD7 TEX38 PCBP4 PPP1R3F RNF213 ODR4 ATRNL1 CORO1C GGA1 MSTO1 FBXO31 ZNF75D AKAP5 PTGES3L TRIM38 IGHV7-81 SAXO1 NOL11
TRAPPC4 OCIAD1 LYST WBP1L ACADM SLC25A11 FGF8 TRAJ28 PCNX3 RAD52 DKKL1 STRN3 DBI SNRNP70 NCSTN CYBRD1 ZBED8 GCNT2 FBXO34 MCEE PIK3CG VSIG10 TCEA1 SGCE TSC22D4
B3GNT6 CACNB3 NAA50 GALNT1 ARL14 SPINDOC IVD CILP2 FAM111B DRC1 WASHC2C SLC16A14 GTF2E1 FYB1 ZNF345 ZNF732 TMEM117 MARS2 CD79B ZNF140 POLE SCIN RPS24 SLC16A6 S100B
HNF4G TRAT1 TRPM1 KANSL1L GRAP2 ABHD17B PJA2 TNFSF8 ATP23 SCAF11 IFI35 FCGRT SORBS2 MAP3K2 ZNF781 TEX53 CHIT1 DTNB ANGPTL6 IFI27L1 CDYL BLOC1S6 RANBP10 RARA EVC2
DHX29 ECHS1 CACNB4 NHLRC1 MELTF MRPS25 CUTA POLDIP2 HAND1 RSPO2 COX6A1 SORBS1 UBALD2 TAF7 SLC39A7 OXSM CARD8 LRRC59 NAA38 CDK5RAP2 PIK3CD GKAP1 CAAP1 RAB8B CABYR
CDC42BPB ZNF777 DHX38 CELA2A PAK1IP1 LCK VPS50 COX6A2 LOC112694756 TBC1D25 BCORL1 NAMPT STARD4 MTHFD2 P4HTM DENND1B TMCO6 CCDC18 FGF18 C22orf39 DLGAP5 FLACC1 OAS3 UBE2J1 HECA
BANP FGL2 TNFRSF17 NOP53 C9orf43 FAM229B DHPS ENTR1 LSM4 DYNC2H1 FASN ZNF562 NUP58 ZAR1L VPS72 PPP4R1 GTF3A ABCC12 AKR1B15 ZNF202 FAM204A POMP EHMT2 TRAJ16 APOL2
KCNG3 IGLV8-61 ALPK1 CMTM7 GNL3 LSM14B C19orf38 C2CD4A SDR39U1 PIGF H2AC20 HYAL2 DDX39A DIS3 CA13 SWSAP1 PNPO CLTB VCPKMT TAF2 G3BP2 CALCB SMYD5 KCTD1 RTEL1
KPTN SYT11 ARHGEF39 GFI1 LASP1 AK4 CGGBP1 PIGW TET1 KHDC4 UQCRB PDLIM1 EXOSC10 PUM2 XKRX ZNF671 TXNIP ABHD16A ANKLE2 FBXO46 RAI1 PILRA NET1 CUL9 GGT6
RPLP1 DLST CASP7 DNAJA2 RTN4IP1 SLC25A20 PHF20L1 LAMP1 SLFN13 PPM1G PTPRF BORCS7 SIRT4 PPP1CA NBDY KCNK17 CDKN2A MAP3K7CL DLD ARHGAP9 RAD54L INVS AAAS CHML WDR83
PAH CITED1 PPFIA4 MYNN STARD10 MRPL43 KLF6 VCAM1 PTK6 SNAP47 UXT MAGT1 RNF170 PLCB1 ZNF12 MISP3 PSMB5 PFAS KMO CENPI DNAI1 HAO2 SLC14A1 PKP4 OTUD1
TLE6 NBPF14 VPS33B FSD2 SBF2 SLC36A3 ISY1 SGSM2 LTA DYRK3 NEK6 GLI1 SNX18 TRMT10A LDHAL6B ZYG11B GMEB2 WDR27 MTIF3 KCTD7 MRPL46 APLP2 COXFA4 ANKRD37 GALM
HMGN2 PPY WDR43 UGP2 ZNF621 EEF1B2 USP6NL TOR3A TBX10 DIDO1 TRAV8-2 SCYL3 CSNK2B EP400P1 PCDH8 SIAH2 FASTKD1 TMEM223 SLC25A22 STARD3 PSMD1 BTBD10 PDIA4 FKBP5 DOLK
DUS3L SPTB SETBP1 CD248 CAGE1 HSD17B6 MAPKAPK3 PLS1 IFIT5 MITF MRM1 HMGCL SMG8 GRAMD1B TMEM247 MS4A15 TFE3 PNRC2 CYRIB SIRT3 C16orf46 EXTL2 MAGEF1 CALD1 TBCB
EVPLL ANXA11 RPL35A ITGB6 HES4 ARF1 C11orf71 GLCE WDR24 EPS8L2 RAB24 F2RL3 IFNA2 SMIM13 EPHX1 ACTR1B NUP160 SAE1 TRAPPC5 CSTF1 HESX1 RABGGTA UBE2Q1 LTK VSTM2L
ABCB4 HMGB1 PTPN3 CNST ID3 NUP107 PABPC1 GNLY HMSD RAE1 UTP3 CCAR2 NLN MT2A ABCC3 ASXL2 ZNF625-ZNF20 TRAJ46 RPE HNRNPA0 ZBTB33 FKBP14 CIAO2A TUBGCP6 DBF4
PSTK CAT MGAT5 NEUROG3 CTR9 MSANTD1 NMNAT2 ZNF493 H2AC6 NCOA3 PALMD CCDC174 DCTN2 NOL12 ZNF530 PAG1 TSPAN4 HRK PEX19 FAM174B RNF214 TRAF7 MZB1 GATA3 PTDSS1
NDUFB6 HYCC1 EFHC1 GNGT2 ZNF484 CNOT8 MYOF TCIRG1 ZNF37A ZCCHC4 RABL3 ZFPM2 SPTBN4 DHX8 LSR DYNLRB2 ABCB8 CNTN3 FOS ACTR3C TMEM186 KCTD9 MAX TYMS C18orf32
MAN2B2 ZBTB7A EIF4A2 MRPL40 AGPAT5 UTRN C2orf81 SPAG9 CLINT1 HAT1 SENP7 WNK1 RNF40 DYTN MACC1 CCNB2 PIK3R5 SERGEF DNASE1L3 ERMARD ZNF142 PPM1D SRFBP1 ISCU KMT2E
ZNF324B AHCY LRRFIP2 INO80B-WBP1 NLGN1 ZC3H3 ERMP1 OCRL NFKBIB GUCY2D MSL2 MBD5 CFAP54 RAVER2 HDAC9 MTA2 NUDT2 SNX8 MRPL3 MSH4 SF3B5 NOS3 UBAP2 DPP4 PIGBOS1
H2BC9 INPP5D APBA3 ATP5F1D NUP210 TXN2 ARHGEF12 CCNJL ZDHHC17 ATP2A3 ZNF789 SMC2 RIN1 TSHR SPATA6L MCM4 STK4 GADL1 FBXO5 ERP27 KLHL23 HNRNPUL2-BSCL2 INPP1 CLU PDCD10
TCL1A DZIP3 NCR1 NGDN RWDD2A ZC3H12A RDH13 SYCE1L OIP5 FGD4 LRRC27 GLA INPP4B PIM3 PRKCSH ZNF549 RNASE6 GUCD1 PRMT9 DHX57 EMC10 ANAPC5 TMEM238 TRGV1 HMGN5
LDHA HES6 ITPR1 MSH3 ALAD UBXN2B EIPR1 CFAP157 KLC2 GLYATL2 DUSP12 NUDT16 TANGO6 OSR2 CCDC66 TOR1AIP2 CLIC6 PPARD CLPX ZNF620 FAM193B ATP5F1A SEC31A GNG12 ALG2
RAB9A TMEM266 H2AC4 NFKBIA RNF103 SLC2A4RG ADAMDEC1 PHKB TMEM267 LIN52 MCUB ZNF256 DNMT1 CSTF2 MFNG AIDA NFYC ZNF821 SRP68 FUZ ZDHHC4 NCR2 MPEG1 FAM185A PRP4K
TOR1A UBE3D KRABD5 PMCH MUC13 PITPNM1 STOM EPB41L4B ALG9 UBE2G2 BCL2A1 TRMT10C DYNC1I2 CENPBD1P CHD1L SLC43A3 ATP2C1 HAUS5 EPB41L2 WDCP PRR11 BAIAP2 KLHL11 PHC2 IFITM3
ATG9B UBAP1L ADAT3 NDUFC2-KCTD14 METTL6 ESAM CUL2 HECTD1 G0S2 AOPEP CD59 PLA2G15 KLHL22 C14orf119 TRIM13 CCDC154 GATM ZFP69 ZZEF1 ABCF1 IFT38 RIGI HEATR1 ZNF558 HSPA1A
MSGN1 PRSS12 CSH2 MAP2 RAB4B TRIM37 UBALD1 EIF4A3 ESR2 IBA57 CLDN10 KBTBD3 HNRNPH3 GTSF1L PNMA8C RPF2 TNPO2 SNRNP200 OAF KIR3DX1 DIP2B ERMN USP4 CCAR1 MGAT2
HERPUD1 ZNF16 CENPT LRCH1 EPDR1 BMP2K MAF1 NBPF12 CYP7B1 SOWAHC RNF11 RPS2 XPNPEP3 CCR4 RNF19A PGBD2 AVPI1 PFKFB2 CSTA TCP11L2 CDCA3 WDR20 CKLF SELENOW TRAJ41
SPRING CPNE8 SMPD2 CLUL1 PSTPIP1 MARCHF10 GTPBP6 THOC7 SLC10A2 STK38L TSR3 UBXN7 TMEM97 HLA-B PRKCB TSTD1 NUP54 SYNE1 PLD3 TMCO1 MISFA MIGA1 MICAL3 EIF3K RGCC
TMT1A NINJ1 RAB26 USE1 FIRRM ZBTB42 IGKV4-1 AGAP3 PPP1R21 FAM76B CCPG1 TMEM14B BNIP2 RCOR1 MBOAT7 IQSEC1 MLLT6 KLK2 CFAP107 CSNK1G2 ALYREF DOCK7 MIB2 PAN3 PLGRKT
DNAI7 FANCB RUFY4 IL13RA1 SPATA12 TNFRSF10B TIAL1 EFCAB5 MLX MYB TRIM40 AMD1 TMEM169 GPATCH11 TAF1 SCEL UBAC1 IQCE CXXC4 FKBP3 OLA1 ENOX2 EMC4 ANAPC2 FXR1
PCDH12 ECI1 MKRN2 CD68 NBAS VARS2 AKAP11 TBP SLC22A23 KDM3A C12orf60 ZCCHC9 SP5 LEFTY1 KHDC1 YAE1 ZNF446 ELOC DLEU1 PRSS55 CHURC1-FNTB APMAP C17orf67 HSPE1-MOB4 GLB1
GRWD1 TSEN2 ZNF212 EIF2B2 FABP4 LRP4 TRAPPC2 SEZ6 SEMA6A TM7SF3 LACTB MIS18A MYC LY6E CSDE1 MCM8 ORMDL1 SPDL1 ATP11A TNFRSF12A PXT1 ESYT2 BORCS5 SPATA24 HAS3
OTUB2 SBNO2 ATF7IP IDE ZNF695 CCDC97 EXTL3 FCMR IER5 ADGRL1 ETS2 DCP1A UBQLN1 CIRSR SYVN1 DOK1 FAM13A IL10RA HSPB6 ZNF146 RTN4 DDIAS DNAJA3 ANKRD27 COX8A
FOXA1 WDR47 RPL14 TM9SF1 SEMA3E TCHP TLCD3B ABCB10 PEX2 ZNF19 HES7 TAF13 ARF3 GLS ATP5PF BRWD3 GIMAP1-GIMAP5 H2AC25 TSPOAP1 EXOC3L1 RELCH UQCR11 CENPB PCDHGC3 PLCXD2
SEC14L1 SAMD4B TAPBPL SGSH SEMA3G VPS37A ATP8B4 MTRFR RPL36AL RGL1 UBA3 MFAP3L NSD2 P4HA2 MYO18A ZNF649 PTGER4 KLHL9 OSGIN2 PCNP ALG10B PARVG TGIF1 HNRNPK SCAF1
TMEM129 CDC37L1 CCND2 SLC35D3 GALK2 SLC9B1 LINC02898 LRRC41 GBF1 CAPZA1 ELP2 WDR25 RAD18 DAND5 UBA1 RETSAT CDC45 GK5 SMPD3 IDH1 TMEM168 EME2 PPP1R9B SPINK2 SLC27A4
ECE1 RANBP1 TONSL CDS2 HDAC10 LAMTOR5 BRAF UBE2D2 RGS3 COG8 COQ4 DUSP1 DPH5 CASP3 PACS2 BLTP1 ETFDH ISCA2 TUFM TERF1 CITED2 ZNRF3 CATSPERE GAA FOXH1
MRPS14 RETREG3 HYLS1 GPR37 SH2B2 NYAP1 ATP6AP1 ATP5PD IVL CS SNAPC2 CCNT2 NMI BEND3 CDKN1A ANKRD49 SUGP1 SERPINB9 UCHL3 KCNQ5 TEDC1 IL17RE IER3 SPACA9 APEX1
EPB41 GIMAP2 ALG1 CFAP96 GGNBP2 IFNB1 PRPF3 MTMR12 E2F3 CAPN7 DHX9 DMC1 PER2 ZFYVE26 DEXI FKBP8 MAPK8 BPIFB4 EBI3 NPR2 CD274 ALOXE3 CRIPT UACA FLII
MED12 CRLF3 ARMC5 SHMT1 SMARCD1 GPR68 SLC15A3 HSPA5 LOXL2 GFI1B MRPL38 OSGEPL1 NFATC1 PPP1R2 TRABD2A MPC2 INO80 EIF4G2 TRIM66 PCNT CXCL10 LDLR CSNK1G1 HS1BP3 BCAT2
IL10 SLAIN2 PABPC4 CHMP4A ADIPOR2 FMC1 IL5 GREM1 ZNF34 SRGAP1 TCTA RAB31 TECR CMTM2 ALLC PGAM2 EFNB2 IL36G MS4A6A TEF GPR146 TOP3A RTP4 HOXB4 CHCT1
DIS3L2 PCDHGA1 RBM34 SIVA1 NUDT15 ACAD9 TJP1 IGLV6-57 PRELID3A WWTR1 NPM1 SLC2A1 GPKOW NSD3 PPP1R37 LAMTOR3 VEGFA SAV1 VMA21 CEP70 PIGC XPO5 DDX41 MOCS2 ARID3B
ZNF705EP LYN NR4A3 CMA1 PCMTD1 MTMR3 MMUT EIF2B1 CD63 KSR1 ATP5PO CEACAM16 COX5A GPR183 MORN2 GOLIM4 TRAV26-2 ETFA GPR19 F8 ACTR1A RTN3 CTTNBP2NL TULP2 FCRL5
ALKBH5 PLEKHG7 SCG5 PTPA NCF2 RDH10 PTPRE GOLGA1 IFT56 DHFR HECW2 THAP7 MRPL22 MYO1F PROB1 FAM43A CCNE2 UTP11 ZNF385C NOCT GOLGA8A MAP3K13 ZNF589 MRPL32 DSCAML1
DUSP4 ZNF417 CD55 CT62 TTC24 TACC3 SMCHD1 SKA1 TMPRSS3 IRF2BP1 GUCA1B LRCH3 ZNF571 SHOC1 VWA7 WDR37 RGS6 DDX6 MYO3B LDAH KLHL20 PPP6R3 TMEM128 RORB NMUR1
IRGM SLC27A5 RAB6A CCDC106 CHD1 TAF12 ALKBH8 ACADSB ZDHHC16 ZFP36L2 CFAP251 SYP TET3 ZNF302 ZNF764 INTS10 PRKAB2 AIPL1 FCER1G IFT88 PIK3R1 ANO6 DSCC1 LGALS9 PTPN22
TMEM95 TFPT SUCNR1 UBE2J2 DENND5B LRRC4 EPC1 IPO9 CYSRT1 MED16 CFLAR YJU2B MAST3 ATF5 ENOX1 ZNF426 KRT8 PET100 PPP1R1C CCZ1 HBP1 RBFA CNPPD1 MTX1 SNAP23
SPPL2A CCDC148 PITPNB TSEN34 CAV1 HADH TIMM8B GDF6 UTP14A LIMS1 C6orf47 MOGS CALCOCO1 HSP90B1 TIFA C10orf143 TMEM184C EPRS1 WNT10B ANO8 DBNDD1 TRIM11 MED20 UROD NF1
CCDC184 NT5DC3 USP32 MTR GPR15 CHP1 PRDX4 MIOS IGLJ3 FGF7 IFT80 PPP1R16A ARID3A PRKCE SNURF ZNF501 PGBD4 RHNO1 CST9 ST3GAL2 COQ10A GIMAP6 RPRD1B MAST1 FTSJ3
BCKDHB EPHB1 UBE2C HSP90AA1 ABHD11 NR1D2 CCDC88A SRP9 CYB5R4 BANF1 CCDC43 TNFAIP3 PRKRA RGS16 PRR14L ZDHHC6 ANKRD2 ARL4A ZNF138 HERC4 CCDC107 PCMT1 ZMYM5 PANX2 CWC25
TRAJ26 ZNF343 GOLPH3 MSANTD2 PSMB6 KAT2A TEX2 TNPO1 FBXO7 DRC11L LAG3 BGLAP TRAJ54 GUF1 ZNF581 NPHP4 RAB1A CIZ1 WEE1 PPEF1 CHCHD6 SIX3 CEP57L1 EOGT SH3RF1
SPICE1 LYPD6 NBR1 RALGAPA2 RPL32 AFF3 CSTF2T SLTM PRIM2 IL18BP FRYL CEP95 OCSTAMP ZFYVE27 NPRL2 RPS15A IREB2 TRAV13-2 AMN1 ATP6V0A2 USO1 LYRM4 SH2D6 PEX3 LMBR1
DUSP2 PEX11A RGL4 GINS4 AGO1 PRKACB NDUFC1 TBC1D9B ATP13A4 DAB1 SCAMP5 CSF2 SUSD6 BAG5 VIM ARIH2OS ENTREP3 IER3IP1 CEACAM3 STEEP1 RAD51C MZF1 REEP6 NID2 TRIM28
ZNF114 PHACTR2 CALR3 ZNF69 ALG12 ARV1 CORO7-PAM16 MRPS22 PAICS L3HYPDH PHLDA2 CDT1 ACOT4 VPS8 KLHDC8B GATAD1 ADGRA2 KAZALD1 SLC4A5 IFTAP SERP1 TRAJ13 CLIP1 ZNF799 KRI1
SPG11 CAPNS1 ITPRIPL1 PLAAT4 CBR4 ADNP2 POLR2J ORC2 KLF16 POMZP3 RSRC2 PUS10 RAD23A TNNI2 LINC02694 ZNF550 NUSAP1 SRC NKAIN4 NDUFAF3 HCFC1 NCAPG2 CSF3 ZNF880 YPEL2
RASL11A ZW10 RNF227 SIDT2 LRBA TMEM167B PECAM1 RBM25 RAB4A CCDC177 AMOT LY96 GPD1 RGS9BP PARP14 ERLIN2 UVSSA PDCD1LG2 POT1 DICER1 PIP4K2B NIT1 NGRN TECPR1 YBX2
ABLIM1 ABCE1 CD86 ZNF783 NDUFA8 UBR1 FAXDC2 SNAPC5 NCBP2AS2 EXO5 TRBC2 ZFP36L1 WSB1 CCDC194 CERCAM NOX1 KRCC1 POGLUT3 HMBOX1 SUPT5H TOPBP1 LRRC70 ADAM8 CLVS1 IKBKB
DNAI3 SDHD TUFT1 MPC1 NKAPD1 HMOX2 CAMKMT ASXL1 VTA1 EIF4G3 NRG4 WNT4 SZT2 FOXP4 ANTKMT LRRC74B ACER2 ITGA5 BLVRA TMA16 AFG2A CIMIP4 CHRNB2 QSER1 GRIA1
IMP3 SKIC2 TRAPPC14 FAN1 MICOS10-NBL1 LRRC9 P4HB SIKE1 SRRD HOMER3 REX1BD CFAP20 CENPO TADA1 MPG MBD6 IL3RA BROX ATP5PB P3H3 BLTP2 EWSR1 KIF1B SRSF6 BSCL2
MAEA IL15 STIP1 COL4A3 CSF1 PALS2 LCMT1 ZFAND3 PEG10 STXBP3 MRPS23 CRYL1 RALGPS1 PIGG PIGH SEL1L3 CCER1 STX18 C19orf47 DAZAP1 ZNF623 SS18 BTBD9 ZSCAN5A LIMD1
NHSL1 VAMP4 PRAF2 SF3B2 ABCA7 PROK2 DNAAF1 TSNAX-DISC1 IQCF2 CCDC90B FRMD8 PRDM2 ALCAM MXRA8 FRMD4B FRS2 PLEKHM3 MYO19 BOP1 SPATA1 SIRAL2 GPR148 CDK11A SAMSN1 TACR2
ENO1 ZNF287 ORMDL3 POM121 MAP3K11 RPL11 SETD1A FAM218A CCNB1IP1 ZNF704 ELOVL1 CALCOCO2 HOMER2 NEK11
